# chr19 10780254 10829035

Organism: Homo sapiens
Source: miEAA, miRBase Cluster precursor

microRNAs (3):
hsa-mir-199a-1, hsa-mir-4748, hsa-mir-6793
